NELFE
Homo sapiens, Harmonizome dataset Pathway Commons Protein-Protein Interactions

negative elongation factor complex member E. The protein encoded by this gene is part of a complex termed negative elongation factor (NELF) which represses RNA polymerase II transcript elongation. This protein bears similarity to nuclear RNA-binding proteins; however, it has not been demonstrated that this protein binds RNA. The protein contains a tract of alternating basic and acidic residues, largely arginine (R) and aspartic acid (D). The gene localizes to the major histocompatibility complex (MHC) class III region on chromosome 6. [provided by RefSeq, Jul 2008] (NCBI Entrez Gene Database, 7936)

Link: http://www.ncbi.nlm.nih.gov/gene/7936
Set type: interacting protein
Association: protein-protein associations from low-throughput or high-throughput protein-protein interaction data
Measurement: association by data aggregation

Genes (538):
LSM3, POLR2J, LSM1, WDR70, LARP4, STK11, PRRC2C, CPSF1, CHCHD1, RPL35, RPL4, HNRNPD, HNRNPA1, CAPRIN1, AP3M1, ZC3H4, USP1, USP7, SNRPB2, ZFR, INTS1, THBS1, ZC3H11A, TRIM28, LRRC59,
PRKDC, CCT2, RSL1D1, IGF2BP3, MRPS2, YWHAG, PSME3, RPP30, SRPRB, KDM4A, CSDE1, NPM1, HNRNPF, EIF3K, SNU13, FUBP1, SET, RBM14, U2SURP, RPL27A, RPS6, POLR2K, SUPT5H, PRMT1, TSLIG3B,
SUPT6H, RAD51AP1, POP1, DDX56, BOP1, HSPA9, RPL7, NOP14, TECR, IWS1, TP53, CKAP4, DDX6, CTNND1, POLR2B, RBM26, AIMP1, PRPF6, GTF2I, CALD1, RPS29, WRN, CRTAP, NSUN2, ZCCHC3,
FXR1, RPL27, SRSF2, ELAVL1, LSM14A, PPIB, PCBP2, GRWD1, MRPS27, NOP9, RPL26, PEG3, EIF3E, LRPPRC, MOGS, AHCYL1, SPATS2L, XRCC6, VAMP3, HNRNPM, RPL31, PRPF8, G3BP1, KARS1, NOLC1,
TUBA4A, CCT4, TRMT112, SNRPD1, AURKB, SF3A1, RPS25, RPS15, YTHDF3, CCT5, TRMT11, INTS2, ME2, RTRAF, EEF1G, RRS1, SUMO1, SRPRA, SF3B2, SNRPC, HSD17B4, NAF1, HNRNPH1, TRMT61A, DDX1,
EIF3F, ACLY, SHQ1, GTF2F1, MRPS35, EHHADH, RPS14, HNRNPL, MCM5, LIG3, POLR2L, TRMT6, DDX27, WDR48, SRSF6, DIS3, CAVIN3, SNRNP70, DRG1, TOP1, SRP9, RRP12, HADHA, EIF2S1, C11orf58,
MYBBP1A, EIF4B, CHLSN, DDX47, GEMIN5, MAP4, NHP2, SLC1A3, HNRNPC, MRPL9, RPS26, RPL17, MRM1, DMWD, EFTUD2, ILF3, THRAP3, AKAP8, USP10, MTHFD1L, PRRC2A, CDK9, HNF4A, PTRH2, PTBP1,
SNRPE, SOX15, LSM7, MRPS16, CTDP1, RPS2, IARS1, EXOSC5, HNRNPA3, TOX4, IQGAP1, ZNF639, XRCC5, INTS6, RPS27, CCAR1, PHLPP1, ALYREF, DHX9, MRPL48, SHMT2, USP39, IMPDH2, PRMT5, YLPM1,
DDOST, POLR2A, RPL19, POLRMT, MARS1, NXF1, RECQL5, CPSF6, RPS8, C1QBP, TRA2B, CCNT1, SRSF5, PRPF19, SUPT4H1, NELFCD, DPY30, SYNCRIP, NUCLEOLIN, GTF2H1, SART1, AGBL1, PPP1R9A, TFB2M, ANXA2,
MARK2, ASPH, NAA38, RARS1, HNRNPR, EIF3L, MTHFD1, DDX50, NAT10, TRIM25, RPL3, PABPN1, RPL5, H1-5, PPP1CA, MRPS14, SF3B3, CPSF7, GTF2B, ZC3HAV1, RPL6, PUS1, HACD3, CCT6A, PLK1,
CIRBP, RPL38, SLC3A2, CCT8, TMEM141, MED17, FAM120A, RPLP2, EML4, RPS24, FUBP3, RPS23, RPL36A, DDX54, P3H1, SUB1, RPL18, RBM17, ERCC3, RBMX, DAZAP1, HNRNPLL, PUF60, DTYMK, EIF3C,
NELFB, EIF3I, UBC, SF3B1, SNRPA1, PES1, QARS, SRSF7, TSLIG3A, CCT3, CSNK2A1, SRSF3, RBBP4, A1CF, PNPLA6, CSNK2B, PRPF4, RBM3, RPS3A, HNRNPDL, ARHGEF10, RPS15A, SRSF1, RFC1, RPS4Y2,
POLR2H, EMG1, FGFBP1, HADHB, RPL26L1, RPL8, DDX18, HDLBP, UBA52, DDX17, TMEM109, SLIRP, MTFMT, MRPS9, DDX3Y, RPS28, IFI16, CSNK2A2, ATP5PB, POLR1A, RPS9, POLR2C, POLR2F, PPP1R9B, ATP5PD,
DHX16, DARS1, RPL23A, DAP3, CACTIN, RPLP1, XRN2, EIF3G, MRPS28, TARDBP, TSR1, EIF3H, C19orf53, IMP3, PTBP3, HNRNPUL2, HNRNPA0, RPS11, GTF3C1, CCDC86, RPL10, DDX3X, RPL22, PABIR2, PHLPP2,
SFPQ, SF3B5, KPNA2, POLR2G, RPS18, ZC3H15, RPS7, ZFP91, AUH, G3BP2, RPS10, TUBB, LSM2, POLR1G, NCOR1, POLD1, RPL32, PSPC1, RPSA, ACOT9, SRSF11, EPRS1, PRPF3, HSPA8, CUL4B,
RPS13, RPL15, DDRGK1, KHSRP, POLR2I, TFAM, HSPA1B, MTREX, CDC5L, TJP1, DDX42, GPN1, USP12, MRPL12, TCP1, EIF4G1, EEF1E1, WDR20, DDX23, NOP10, TARBP1, XRCC1, SSB, PTCD3, MED27,
MYCBP2, U2AF2, HNRNPU, SREK1, POLR2E, LARS1, RPL24, ATAD3A, EXOSC6, STRAP, RPS4X, ALKBH5, CAVIN1, ZBTB33, NOC3L, KHDRBS1, TCOF1, H4C6, FASTKD2, AKAP1, RBM42, MATR3, CPSF2, GNL3, NONO,
FAR1, EEF1B2, SNRPD2, PEG10, AHCYL2, EIF2S3, HNRNPK, CCT7, UTP14A, HSP90AB1, ILF2, INTS12, DDX5, RPL23, NOP53, DKC1, SND1, UBR5, LARP1, API5, CSTF3, PABPC1, POLR2D, UFL1, NCAPD3,
CDC42, CDK2AP1, PHF5A, PYCR3, ATP5F1D, EEF1D, EIF3A, SRPK2, EIF3B, IGF2BP2, SLTM, H1-1, MTDH, H1-10, RPS3, RPS17, MICU1, EIF4H, AIFM1, NOA1, RBM39, RECQL, PECR, SERBP1, FUS,
FBL, ESF1, ATP5F1C, GTF2F2, RPS12, SGPL1, RPN1, RTCA, EWSR1, EIF3D, SNRNP200, EIF3M, INTS10, POLR3A, RPL7A, BYSL, RTCB, FMR1, MRPS31, MCM3, SF3B4, DECR2, NELFA, POLR1C, NOP16,
LMNA, IGF2BP1, PPP1R10, LDHA, MRPS7, AIMP2, SRP14, RPL21, EXOSC4, MRPS18B, RNMT, TCEA1, UTP3, HNRNPAB, TAF15, KPNB1, LSM6, HNRNPA2B1, KCTD12, DDX21, NUDT21, BCAS2, ZBTB2, MRPS34, PLRG1,
PCBP1, RPAP2, SNRPD3, CPT1A, NOP56, SRPK1, BCR, PKP3, PUS7, PARP1, DHX15, SLC25A3, GPN3
